ZNF160 (zinc finger protein 160)
Homo sapiens, ChEA3 tissue library, lung

Content: genes co-expressed with the factor in samples of this tissue

Co-expressed genes (300):
BAZ2B, ZNF91, DMTF1, SMG1P1, SPG11, UBR2, KMT2C, HELZ, ATG2B, CHD9, ZNF292, KDM4C, AKAP9, ZBTB37, DNM1P47, BRAF, ZNF460, ATM, KANSL1L, NKTR, N4BP2L2, DOP1A, CH17-472G23.4, GCC2, ASH1L,
ZNF451, GLRX5, NPIPB4, RC3H1, RP11-274B21.1, MDM4, UBN2, LRIG2, ASAH2B, ZNF254, BLTP1, HERC1, CHD2, TUT4, SETD2, NRSN1, ZMYM2, CCDC186, MON2, UTRN, SCAF11, VPS13D, ABCA5, SNX13, CFLAR,
ANKRD36, CRYBG3, FBXW7, SLF2, BRWD1, XRN1, PHIP, CCNT2, ZNF808, BMS1P1, KLHL24, ZBTB40, MTRNR2L11, DNAJB14, SACK1A, ZNF776, JMJD1C, DMXL1, CPLANE1, WDFY3, ATAD2B, PHC3, RP11-1023L17.1, SETX, CHD6,
GPATCH2L, CEP350, STAT2, ZNF248, KANSL1, VPS13C, CLASP2, TP53INP1, KDM7A, SMAD4, ZNF736, TOGARAM1, NPIPB5, UBR3, PATJ, OGT, AGO3, TULP4, TET2, PCNX1, AKAP13, ZNF264, NBEAL1, ZNF439, HECTD4,
RBM5, OGA, ELK4, VPS13B, ZDHHC17, LRRTM2, RNPC3, SMG1, SZT2, HIPK3, ZNF83, RGPD5, PLEKHM1P1, SENP6, RGPD6, ZNF197, NR2C2, RP11-437B10.1, TSC1, MORC3, SETBP1, MTRNR2L1, FRYL, RBM26, TANC1,
ZNF224, SMG1P4, BPTF, ZNF407, NBPF19, TTC3, MTR, ATF7IP, PLLP, SOS2, DST, YEATS2, WASH5P, GAB1, MYCBP2, PHF3, MACF1, RICTOR, ZNF708, KMT2E, MAP3K2, SMC5, SYNE1, RREB1, STARD9,
SF3B1, MAP3K1, NAIP, NBPF12, PARP14, BRD10, RP11-315D13.1, CDK13, MGA, ZNF354B, LYST, SESN3, DIAPH2, ERCC6L2, BTAF1, LATS1, NPHP3, MTRNR2L8, PRR14L, TTN, MED23, PRDM2, POLK, CREB1, ZC3H11A,
LNPEP, SHPRH, TMEM14EP, EVI5, GOLGB1, DDX17, NBPF14, KAT6B, MYSM1, CENPC, ITSN2, ZFYVE16, ZNF33A, BIRC6, INO80D, GTF2IRD2B, ABCA1, ARID1B, MBD5, MTRNR2L12, TNRC6B, USP34, FGD4, CCDC144BP, CNTRL,
HERC2P9, SMARCA2, RSRP1, DDX6, LPP, LRP2BP, TENT2, TRANK1, USP15, DGKH, RP11-497H16.5, KDM5A, TRPM7, ANKHD1, PRDX3P4, ZNF606, VPS50, SMG1P3, ZNF107, RUFY3, ZNF638, ZNF737, TSHZ2, ZNF266, ARRDC3,
HIVEP1, MAML2, RCOR3, SNX29, COBLL1, NDUFB1, ZNF587, VPS13A, PCM1, ZNF529, ANKRD12, TUT7, ZNF417, PTBP2, MTRNR2L6, ZNF43, SPDYE16, UTY, SDHAP1, WSB1, TARBP1, SDHAP2, CACNA1C, PIK3CA, DOCK4,
BMP2K, FNBP4, ZNF236, ATRX, FNIP1, ZNF441, TOR1AIP2, DDHD1, DICER1, PIKFYVE, ZNF814, ZNF841, GOLGA8A, GANC, ALDH8A1, DGLUCY, ZNF782, TMF1, LRRC37A4P, TCF4, OSBPL10, ALMS1, ANKRD36B, ATXN1, HMBOX1,
DYRK1A, REV3L, RIMBP3C, ARHGEF7, DNAH1, MTRNR2L10, INTS6L, ARID4B, NCOA1, MAP3K4, USP9Y, MTMR3, MAST4, ZNF559, PBRM1, ERCC5, CEP295NL, CREBRF, ANK3, RALGAPA2, MED13, HEATR5B, ZNF678, ZDHHC21, KLHL3
